Compounds and their targets, DrugCentral
Organism: Mycobacterium avium

trimethoprim: Dihydrofolate reductase (folA; pIC50 6.72; enzyme)
trimetrexate: Dihydrofolate reductase (folA; pIC50 8.82; enzyme)
